Organism: Rattus norvegicus
Source: miEAA, miRTarBase mature

microRNAs (1):
rno-miR-30b-5p

microRNA set: Bmp7
